Disease: Reis-Bucklers corneal dystrophy
Species: Danio rerio
Database: Alliance of Genome Resources disease annotations
Description: An epithelial-stromal TGFBI dystrophy that is characterized by recurrent erosions and irregular geographic opacification located in the cornea, proteinaceous deposits in the anterior stroma and subepithelium, and progressive early vision loss, and has material basis in heterozygous mutation of transforming growth factor beta-induced gene located in chromosome 5q31.1, which encodes keratoepithelin. Abnormalities lead to increased protein deposition and disruption especially of Bowman's membrane of the cornea.
Identifier: DOID:0060453
Synonyms: anterior limiting membrane dystrophy type I; CDB1; CDRB; corneal dystrophy of Bowman layer, type 1; corneal dystrophy of Bowman layer, type I; corneal dystrophy, Reis-Bucklers type
Parent terms: is a epithelial-stromal TGFBI dystrophy
Evidence codes: IEA electronic annotation

Associated genes (1):
- tgfbi (transforming growth factor, beta-induced): implicated via orthology, IEA based on TGFBI (Hsa)
